Organism: Homo sapiens
Source: Harmonizome dataset CCLE Cell Line Gene Expression Profiles
Set type: cell line
Association: gene-cell line associations by differential expression of gene across cell lines
Measurement: gene expression by microarray

High expression (226):
MAGEB2 TRIO CDA HMGCS1 ZC3H11D DOCK9 LOC100506713 ZNF622 NMT2 ME3 LTF E2F7 RIMOC1 TSC22D2 EEA1 ANKRD33 TNFRSF9 SUN3 CDCP1 TARS1 LSS MED10 GOLGA1 ADAMTS12 CYLD
LHFPL2 NME7 XIAP EIF6 NRP2 ABLIM3 LOC100126784 C11orf68 WDR45 DCAF4L2 KCTD5 ZNF597 ACTR3C ECD C7orf57 CNN1 MYOM1 CEP250 DYSF PSG9 PDLIM4 GJC1 RIPOR1 TMEM14C IL1RAPL1
EXOC3-AS1 ITPR3 TMEM231 PASD1 TTC33 AATF NOTCH2 OXSR1 PPP2R2C HMGCR CDC37L1 EXOC3 ELF4 LOC339874 MICAL2 DMRT1 NPPB MRPS16 CRADD PFDN6 PTPN11 SEC24C TFE3 CPLANE1 BHLHE40
ICE1 RSPH9 DST TMEM14B RNMT SYNJ2 SPTBN1 SLC31A2 ANXA7 C5orf22 NPY4R DPM2 RB1CC1 HRK GSPT2 UBQLN2 ATG14 CORO1C MRPS10 CCDC62 LOC151760 LOC554206 WDR70 CLIP1 ALDH1B1
CCBE1 NPC1 IQGAP1 EPB41L2 HSPA1B LOC729970 HAUS6 IQGAP3 CASQ1 GLIS3 GPN1 ARHGAP17 PKIG PRPS1 WBP2 FUT8 CD274 TAB3 TMEM185A FKBP15 BPNT2 JCAD ATP1A2 ZNF619 AMPD2
LSAMP-AS1 PEX6 ZNF90 CYP2A7 G3BP1 MAPK8 FNIP1 IL31RA ZNF114 ZNF501 DUSP3 SMYD3 RUNX2 DNAH6 IARS1 MROH1 NUP155 TRDMT1 WDR48 NDRG4 SCD RANBP6 ILDR2 FBXW11 RICTOR
DNAH5 PDP1 MAP4 DAPK1 ZNF23 HCG4 TTBK2 ADAMTSL1 CRISPLD2 PICSAR DIS3L2 EFL1 PINK1 TIGD7 CHRNB4 DROSHA ZNF717 REPS2 IRAK2 NSAP11 ZNF542P ULK1 MOSPD1 PRICKLE3 MAGEA11
SKIC2 ACO1 MRPS30 ATP6V0D2 MICA EZHIP BRD9 SH3BP5 NEU1 KALRN SLC35E4 WDR46 CUL4B BEND7 DCBLD2 RAB31 ZNF391 PRXL2C G0S2 ANKRD13C ERGIC1 EXOSC6 PAEP MOK OTULIN
VARS1 VAC14 ATG2A TBC1D22B YWHAZ ARFGAP3 RTL3 RAI14 CNN3 RCL1 PMAIP1 UBR4 ASTN1 HSF2BP UBE2Z PSG3 SMG1 HGS DUS2 OPTN UBQLN1 ACAT2 FHAD1 PRDM4 PLPP6
PUM3

Low expression (473):
THAP7, TMPRSS13, RBX1, CIZ1, GPR21, KLK12, AP1G1, SLC25A17, PKDREJ, PLPPR3, PSPN, RBMY2FP, TMEM51-AS1, MRPL57, SH3GL1P2, FLJ32154, RASL11A, RIMS4, DGCR8, PCDHB12, ZNF594, NDUFC2, TRIM42, LOC100507530, PRDM16,
OPRL1, SERPINB3, NAALADL1, STK32A, MS4A7, RPH3A, GLP1R, EIF4ENIF1, PPP1R17, LOC100294362, ZBP1, TAS2R1, ZNF497, GUCY2D, ATP2B2, MYO1A, NOX5, HMGXB4, KCNT2, SRD5A2, TGM1, VSIG2, RHBDD3, CASKIN1, FOXH1,
ATXN10, AIRE, SCNN1D, PPP1R37, TBX4, RBPJL, TASL, LINC00323, GFRA2, GRIA1, LGALS2, CRYBB2, ADAM5, BEST2, ADGRB1, NLGN3, ITIH6, THAP7-AS1, SULT1A2, SPSB4, SAMM50, LOC284837, SCGN, CPLX3, LOC151174,
MPO, CD5, NPM2, CCDC172, TSGA10, MPPE1, CFAP74, LRP5L, RNF151, NDUFA3, ASIC3, AA06, GHRL, MYO16, PRR14L, CFAP95, MCAT, H4C1, DNAH2, C3P1, ZNF341, MDGA2, FAM99B, SFI1, DISP3,
GRIN1, HCCAT5, OR10A3, TNRC6B, ADAMTSL5, SNTG2, PLCH2, ATP13A2, UBXN10, TOGARAM2, SCYL3, SPPL2B, MDFI, RPRML, LOC100506351, ABCA17P, LDB3, CAMK2A, EPCIP, SEC16B, SAP18, CD163, LDHC, HTR4, NR1I2,
GGA2, IVNS1ABP, TM6SF2, ZNF414, OPRD1, KCNJ5, GFI1, GJC2, PPIL2, UPK3A, SAFB2, KAT14, OR1I1, MAPK15, LOC100506271, SPATA3, CBLL2, PITPNB, C6orf118, CSMD3, MATN4, RSPH14, PRDM11, PRB1, ZCWPW1,
TIA1, ADORA1, GLOD5, KLK11, SLC22A16, ZNF444, EI24, MYPOP, KRTAP4-12, FAM3A, ABCB5, CFHR2, C15orf62, ADRB3, HTR3A, AMER3, PVALB, CFAP61, ZBTB32, GABRA1, ANGPTL2, C12orf57, DYNLT2B, OSR1, CRKL,
PI4KA, TECTA, SIRAL1, DMRTA2, DNAJC19, LOC151484, HOXD-AS2, ADGRG3, GNG3, RAB3A, BANP, HOXA11, ARHGAP25, BCO1, SLC1A7, GCLC, TRIM55, GRIN3B, IFT27, TBKBP1, FAM110D, GUCA2B, PRSS50, TMEM45B, MMP21,
ITIH4, CELA2B, SCT, LUC7L2, PHLDB3, IBSP, ZNF74, ZNF792, IL3RA, PCDH17, ACSBG2, S100B, BPI, CACFD1, F5, RTL10, BMP8A, FAM107A, SULT1C4, PLEKHG7, COL20A1, QRICH2, KLHL22, HSPB2, LTB,
COP1, TNP1, ALDH16A1, MAFG-AS1, UBOX5, TFIP11, SPN, NTRK1, TNNI1, DLL4, FLJ25758, KCNRG, KRT9, ASPRV1, TRDC, CD209, HMGB1, PRRX1, SSR4, MC3R, WAS, NRG4, A4GNT, KDM8, UBE2L3,
ATP8B5P, IGSF6, PHF21B, ATP5MG, LRFN2, HILPDA, FOXI1, JAK3, ADAM29, C20orf202, D2HGDH, LMNTD2, KLHL34, ZBTB20-AS1, CLEC10A, STUM, S100A8, TBXAS1, PLCXD1, C1orf35, PGK2, TRAV23DV6, GTSF1L, SIRAL2, SGSM3,
CRH, GIPC3, SLC17A2, FUZ, CFAP57, DRAXIN, SLC22A8, ZNF692, SHF, PRDM9, CLEC3B, HSPB7, CLEC1B, SCARA5, REC114, GK2, PRKAR1B, HDAC4, QRFPR, TUSC7, PFKFB1, HYAL4, PHKG1, CARMIL2, XPNPEP3,
DEPDC5, SLC6A18, ANGPTL7, CNGB3, EP300, SLC5A4, NRL, SPRY3, ZFTA, NCAPD3, TCEA2, KIAA1614, DLEU1, ST8SIA5, PIPOX, PROKR2, C6orf15, F7, KHDRBS2, TM4SF5, EFNA2, ADAM33, B4GALT3, IFT74, C6orf58,
CD34, SVOP, CBARP, CCL1, TRIM69, ZDHHC8, CR1L, LOC389332, C1orf53, MRPL55, CRYBB1, TEKT1, SPTBN4, SPHK2, TNS2, PARL, RBP3, GJA8, NDUFA7, CD3G, GNG8, KRT78, RPUSD4, CIROZ, DPYSL5,
DCSTAMP, CRACDL, EPHA8, LOC728024, KPTN, FSTL4, ACTRT2, PLD6, NEUROG3, FCRL2, CAMK2B, PRR23E, CALML6, RASL10B, GAS2L2, NAT8, SOX6, TACR1, RTCB, ZMYND10, MLNR, IL20RA, SLCO2A1, SLC25A42, KCNA7,
SPIB, CRYBB2P1, IGLL3P, H4C5, APC2, CBLN2, MYADML2, APOM, AKR1E2, DNM1P46, RUNX1T1, YWHAH, HOXD10, FAM20A, DDN, CD300A, RAG2, HDHD5, FOXB1, SNX5, ASIC4, MYLK2, CEL, CRTC1, DCPS,
VMO1, SLC49A3, CLPS, ZNF565, IRF2BP1, PRSS36, CHRM4, ATG4B, LOC400940, GCNT7, COX6B1, CACNG2, LGI4, VIT, PKHD1L1, HOXA11-AS, PLIN4, NLRP5, CD320, DRC5, GRIK2, CYP4B1, ARSF, ASB10, MCEE,
ATP2B3, LOC100506358, CABP5, KCNQ1OT1, CD300C, PHF7, LPIN3, DMBT1, KCNK7, TMPRSS6, AGRP, AMPD1, MASP1, NRXN2, HHLA1, REN, SLC11A1, WFIKKN2, SULT4A1, MAP3K10, TMEM72-AS1, SRRM5, HFM1, ARMC5, DPF1,
HUNK, BICRA, MYL1, LOC440704, PALM3, IL20, RGS6, NEUROD4, MICU2, ARHGDIG, SRRD, PRR5, FLJ13224, FAIM2, HTR6, NDUFAF5, ZFP69B, WFDC1, THUMPD2, GGPS1, HIC2, IBA57, GEMIN7

Gene list: LCLC103H
disease: carcinoma, large cell (Cell Line Ontology, CLO_0007282)
